# TG(18:1(11Z)/20:3(5Z,8Z,11Z)/22:2(13Z,16Z))

Organism: Homo sapiens
Source: Harmonizome dataset HMDB Metabolites of Enzymes
Set type: metabolite
Association: protein-metabolite associations by manual literature curation
Measurement: association by literature curation

Genes (34):
APOA1, APOA4, APOA5, APOB, APOC3, APOE, CD36, CEL, CES1, CETP, CPT1A, CPT1B, CPT2, DGAT1, DGAT2, LIPA, LIPC, LIPE, LIPF, LIPG, LPL, MGLL, MOGAT1, MOGAT2, MOGAT3,
MTTP, P4HB, PLB1, PNLIP, PNLIPRP1, PNLIPRP2, PNPLA3, PNPLA4, SLC27A1

Link: http://www.hmdb.ca/metabolites/HMDB49335
